Organism: Xenopus laevis
Source: Alliance of Genome Resources disease annotations
Evidence codes: IEA electronic annotation

Associated genes (12):
- utp4.L (UTP4 small subunit processome component L homeolog): implicated via orthology, IEA based on UTP4 (Hsa)
- abcc2.L (ATP binding cassette subfamily C member 2 L homeolog): marker via orthology, IEA based on ABCC2 (Hsa)
- alb.S (albumin S homeolog): marker via orthology, IEA based on ALB (Hsa)
- cxcl10.L (C-X-C motif chemokine ligand 10 L homeolog): marker via orthology, IEA based on CXCL10 (Hsa)
- utp4.S (UTP4 small subunit processome component S homeolog): implicated via orthology, IEA based on UTP4 (Hsa)
- vps33b.L (vacuolar protein sorting 33 homolog B L homeolog): implicated via orthology, IEA based on VPS33B (Hsa)
- cp.L (ceruloplasmin (ferroxidase) L homeolog): marker via orthology, IEA based on CP (Hsa)
- cxcl10.S (C-X-C motif chemokine ligand 10 S homeolog): marker via orthology, IEA based on CXCL10 (Hsa)
- alb.L (albumin L homeolog): marker via orthology, IEA based on ALB (Hsa)
- apoe.S (apolipoprotein E S homeolog): marker via orthology, IEA based on APOE (Hsa)
- apoe.L (apolipoprotein E L homeolog): marker via orthology, IEA based on APOE (Hsa)
- unc45a.L (unc-45 myosin chaperone A L homeolog): implicated via orthology, IEA based on UNC45A (Hsa)

Further genes annotated to more specific terms (118):
- il10.S (interleukin 10 S homeolog)
- rpgrip1l.L (RPGRIP1-like L homeolog)
- cc2d2a.L (coiled-coil and C2 domain containing 2A L homeolog)
- shh.S (sonic hedgehog S homeolog)
- dlk1.L (delta-like 1 homolog L homeolog)
- slc4a1.S (solute carrier family 4 member 1 (Diego blood group)S homeolog)
- sod2.S (superoxide dismutase 2 S homeolog)
- vdr.S (vitamin D receptor S homeolog)
- tgfb1.L (transforming growth factor beta 1 L homeolog)
- cdkn1a.S (cyclin-dependent kinase inhibitor 1A S homeolog)
- notch2.L (notch 2 L homeolog)
- atp8b1.S (ATPase phospholipid transporting 8B1 S homeolog)
- tmem67.S (transmembrane protein 67 S homeolog)
- tjp2.L (tight junction protein 2 L homeolog)
- vdr.L (vitamin D receptor L homeolog)
- atp8b1.L (ATPase phospholipid transporting 8B1 L homeolog)
- entpd2.S (ectonucleoside triphosphate diphosphohydrolase 2 S homeolog)
- shh.L (sonic hedgehog L homeolog)
- hsd3b7.S (hydroxy-delta-5-steroid dehydrogenase, 3 beta- and steroid delta-isomerase 7 S homeolog)
- tnf.S (tumor necrosis factor S homeolog)
- gli2.L (GLI family zinc finger 2 L homeolog)
- il18.S (interleukin 18 gene 1 S homeolog)
- acox2.L (acyl-CoA oxidase 2, branched chain L homeolog)
- tjp2.S (tight junction protein 2 S homeolog)
- spint1.S (serine peptidase inhibitor, Kunitz type 1 S homeolog)
- cdkn1a.L (cyclin-dependent kinase inhibitor 1A L homeolog)
- lepr.S (leptin receptor S homeolog)
- jag1.S (jagged 1 S homeolog)
- il1b.L (interleukin 1 beta L homeolog)
- ctla4.L (cytotoxic T-lymphocyte associated protein 4 L homeolog)
- ifng.L (interferon gamma L homeolog)
- sptb.L (spectrin beta, erythrocytic L homeolog)
- epb42.L (Erythrocyte Membrane Protein Band 4.2 L homeolog)
- krt18.S (keratin 18, type I, gene 1 S homeolog)
- jag1.L (jagged 1 L homeolog)
- krt18.3.S (keratin 18, gene 3 S homeolog)
- cpeb4.L (cytoplasmic polyadenylation element binding protein 4 L homeolog)
- myo5b.S (myosin VB S homeolog)
- muc2.L (mucin 2, oligomeric mucus/gel-forming L homeolog)
- ank1.S (ankyrin 1 S homeolog)
- fas.S (Fas cell surface death receptor S homeolog)
- nr1h4.S (nuclear receptor subfamily 1 group H member 4 S homeolog)
- tnf.L (tumor necrosis factor L homeolog)
- spint1.L (serine peptidase inhibitor, Kunitz type 1 L homeolog)
- epb42.S (Erythrocyte Membrane Protein Band 4.2 S homeolog)
- slc51a.S (solute carrier family 51 member A S homeolog)
- lepr.L (leptin receptor L homeolog)
- ca2.S (carbonic anhydrase 2 S homeolog)
- hamp.S (hepcidin 1 S homeolog)
- adipoq.L (adiponectin, C1Q and collagen domain containing L homeolog)
- pskh1.S (protein serine kinase H1 S homeolog)
- abca1.L (ATP binding cassette subfamily A member 1 L homeolog)
- notch2.S (notch 2 S homeolog)
- il6.L (interleukin 6 L homeolog)
- lep.L (leptin L homeolog)
- vegfa.L (vascular endothelial growth factor A L homeolog)
- hamp.L (hepcidin 1 L homeolog)
- nr3c1.S (nuclear receptor subfamily 3 group C member 1 S homeolog)
- foxp3.S (forkhead box P3 S homeolog)
- ctla4.S (cytotoxic T-lymphocyte associated protein 4 S homeolog)
- myo5b.L (myosin VB L homeolog)
- spint2.S (serine peptidase inhibitor, Kunitz type, 2 S homeolog)
- ca2.L (carbonic anhydrase 2 L homeolog)
- akr1d1.S (aldo-keto reductase family 1, member D1 S homeolog)
- slc4a1.L (solute carrier family 4 member 1 (Diego blood group) L homeolog)
- abcd3.S (ATP binding cassette subfamily D member 3 S homeolog)
- dlk1.S (delta-like 1 homolog S homeolog)
- akr1d1.L (aldo-keto reductase family 1, member D1 L homeolog)
- ank1.L (ankyrin 1 L homeolog)
- vipas39.L (VPS33B interacting protein, apical-basolateral polarity regulator, spe-39 homolog L homeolog)
- hdac3.S (histone deacetylase 3 S homeolog)
- hsd3b7.L (hydroxy-delta-5-steroid dehydrogenase, 3 beta- and steroid delta-isomerase 7 L homeolog)
- adipoq.S (adiponectin, C1Q and collagen domain containing S homeolog)
- sod2.L (superoxide dismutase 2 L homeolog)
- bcs1l.L (BCS1 homolog, ubiquinol-cytochrome c reductase complex chaperone L homeolog)
- sell.S (selectin L S homeolog)
- usp53.S (ubiquitin specific peptidase 53 S homeolog)
- sell.L (selectin L L homeolog)
- cyp7b1.L (cytochrome P450 family 7 subfamily B member 1 L homeolog)
- amacr.L (alpha-methylacyl-CoA racemase L homeolog)
- nr1h4.L (nuclear receptor subfamily 1 group H member 4 L homeolog)
- usp53.L (ubiquitin specific peptidase 53 L homeolog)
- ggt1.L (gamma-glutamyltransferase 1 L homeolog)
- vegfa.S (vascular endothelial growth factor A S homeolog)
- lbr.S (lamin B receptor S homeolog)
- krt18.3.L (keratin 18, gene 3 L homeolog)
- ca1.L (carbonic anhydrase I L homeolog)
- il1b.S (interleukin 1 beta S homeolog)
- gli2.S (GLI family zinc finger 2 S homeolog)
- abca1.S (ATP binding cassette subfamily A member 1 S homeolog)
- pten.L (phosphatase and tensin homolog L homeolog)
- rela.S (RELA proto-oncogene, NF-kB subunit S homeolog)
- nr3c1.L (nuclear receptor subfamily 3 group C member 1 L homeolog)
- il6.S (interleukin 6 S homeolog)
- foxp3.L (forkhead box P3 L homeolog)
- entpd2.L (ectonucleoside triphosphate diphosphohydrolase 2 L homeolog)
- ccl5.L (chemokine (C-C motif) ligand 5 L homeolog)
- ggt1.S (gamma-glutamyltransferase 1 S homeolog)
- ccl5.S (chemokine (C-C motif) ligand 5 S homeolog)
- zfyve19.L (zinc finger FYVE domain containing 19 L homeolog)
- rela.L (RELA proto-oncogene, NF-kB subunit L homeolog)
- cxcl8a.L (C-X-C motif chemokine ligand 8a gene 1 L homeolog)
- lbr.L (lamin B receptor L homeolog)
- tlr9.L (toll like receptor 9 L homeolog)
- pten.S (phosphatase and tensin homolog S homeolog)
- lep.S (leptin S homeolog)
- stat4.L (signal transducer and activator of transcription 4 L homeolog)
- krt18.L (keratin 18, type I, gene 1 L homeolog)
- il18.L (interleukin 18 gene 1 L homeolog)
- cpeb4.S (cytoplasmic polyadenylation element binding protein 4 S homeolog)
- abcb11.2.S (ATP binding cassette subfamily B member 11, gene 2 S homeolog)
- spint2.L (serine peptidase inhibitor, Kunitz type, 2 L homeolog)
- il10.L (interleukin 10 L homeolog)
- cxcl8a.S (C-X-C motif chemokine ligand 8a gene 1 S homeolog)
- ifng.S (interferon gamma S homeolog)
- tgfb1.S (transforming growth factor beta 1 S homeolog)
- slc51a.L (solute carrier family 51 member A L homeolog)
- nup62.L (nucleoporin 62kDa L homeolog)

Disease: cholestasis
A bile duct disease that is characterized by where bile cannot flow from the liver to the duodenum.
Identifier: DOID:13580
Synonyms: bile duct obstruction; bile duct obstructions; bile occlusion; Biliary Stases; biliary stasis; cholestases
Parent terms: is a bile duct disease
Child terms with annotated genes: congenital bile acid synthesis defect (8); ARC syndrome (2); GRACILE syndrome (1); COACH syndrome (3); obstructive jaundice (7); biliary atresia (22); extrahepatic cholestasis (2); intrahepatic cholestasis (86)
